Relations of Homo sapiens TXNIP in curated interaction databases, through Pathway Commons

TXNIP interacts with ADNP (BioGRID) [PMID 27437069]; AHNAK (BioGRID) [PMID 27437069]; AP2A1 (BioGRID) [PMID 29378950]; ATAD3A (BioGRID) [PMID 29378950]; ATP1A1 (BioGRID) [PMID 29378950]; BAG6 (BioGRID) [PMID 29378950]; CBX8 (BioGRID) [PMID 31669268]; CCT2 (BioGRID) [PMID 31669268]; CCT8L2 (BioGRID) [PMID 33961781]; CDC73 (BioGRID) [PMID 29378950]; CDKN1B (BioGRID) [PMID 18202760]; COPA (BioGRID) [PMID 29378950]; COPS5 (BioGRID) [PMID 18202760]; CRY2 (IntAct/BioGRID) [PMID 28514442, 33961781]; CSNK2A1 (BioGRID) [PMID 29378950]; CTPS1 (BioGRID) [PMID 29378950]; CTTN (BioGRID) [PMID 27437069]; CUL4B (BioGRID) [PMID 29378950]; DCAF16 (IntAct/BioGRID) [PMID 28514442, 33961781]; DCD (BioGRID) [PMID 31669268]; DDIT4 (BioGRID) [PMID 21460850]; DDX46 (BioGRID) [PMID 29378950]; DIS3 (BioGRID) [PMID 29378950]; DNAJA2 (BioGRID) [PMID 29378950]; DNAJC7 (BioGRID) [PMID 27437069].
TXNIP interacts with ECD (IntAct/BioGRID) [PMID 23880345]; EEF1A1 (BioGRID) [PMID 31669268]; EGFR (BioGRID) [PMID 32377695]; EIF4B (BioGRID) [PMID 31669268]; EIF5 (BioGRID) [PMID 27437069]; ELAVL1 (BioGRID) [PMID 19322201]; EPS15L1 (BioGRID) [PMID 27437069]; ESR2 (BioGRID) [PMID 29509190]; FAM91A1 (IntAct/BioGRID) [PMID 28514442, 33961781]; FBXW7 (BioGRID) [PMID 33658012]; FHL1 (IntAct/BioGRID) [PMID 21900206]; FLG (BioGRID) [PMID 31669268]; FLNA (BioGRID) [PMID 27437069, 31669268]; GAPDH (BioGRID) [PMID 31669268]; GATAD2B (IntAct/BioGRID) [PMID 28514442, 29378950, 33961781]; GTF2I (BioGRID) [PMID 29378950]; GTF3C3 (BioGRID) [PMID 29378950]; GTF3C5 (BioGRID) [PMID 29378950]; GTPBP4 (BioGRID) [PMID 29378950]; HDAC1 (BioGRID/HPRD) [PMID 12821938, 20826751, 29378950]; HDAC2 (BioGRID) [PMID 29378950]; HDAC3 (BioGRID) [PMID 20826751]; HIF1A (BioGRID) [PMID 18062927, 33896068]; HNF4A (BIND) [PMID 14988562]; HNRNPDL (BioGRID) [PMID 29378950].
TXNIP interacts with HOMER1 (BioGRID) [PMID 29378950]; HRNR (BioGRID) [PMID 31669268]; HSP90AA1 (BioGRID) [PMID 31669268]; HSP90AB1 (BioGRID) [PMID 27437069]; HSP90B1 (BioGRID) [PMID 31669268]; HSPA13 (BioGRID) [PMID 27437069]; HSPA1A (BioGRID) [PMID 27437069, 31669268]; HSPA1B (BioGRID) [PMID 27437069, 31669268]; HSPA4 (BioGRID) [PMID 31669268]; HSPA4L (BioGRID) [PMID 29378950]; HSPA7 (BioGRID) [PMID 27437069, 31669268]; HSPA8 (BioGRID) [PMID 27437069, 31669268]; HSPB2 (IntAct/BioGRID) [PMID 26465331]; HUWE1 (BioGRID) [PMID 29378950]; IDI1 (BioGRID) [PMID 31669268]; IL12RB1 (IntAct/BioGRID) [PMID 26186194, 28514442, 33961781]; INTS9 (BioGRID) [PMID 31669268]; IPO7 (BioGRID) [PMID 29378950]; IRAG2 (BioGRID) [PMID 31669268]; ITCH (BioGRID) [PMID 20068034, 26527736, 27437069, 29378950, 32901881, 35811256]; JMJD1C (BioGRID) [PMID 27437069]; KBTBD6 (IntAct/BioGRID) [PMID 28514442, 33961781]; KBTBD7 (IntAct/BioGRID) [PMID 28514442, 33961781]; KDM1A (BioGRID) [PMID 29378950]; KDR (BioGRID) [PMID 23393387].
TXNIP interacts with KPNA2 (BIND/HPRD) [PMID 15234975]; KPNB1 (BioGRID) [PMID 29378950]; LUC7L3 (BioGRID) [PMID 31669268]; MAGED2 (BioGRID) [PMID 29378950]; MAPK1 (BioGRID) [PMID 31320475]; MBD3 (IntAct/BioGRID) [PMID 28514442, 33961781]; MCM3 (BioGRID) [PMID 29378950]; MCM7 (BioGRID) [PMID 29378950]; MRE11 (BioGRID) [PMID 27437069]; MTA1 (IntAct/BioGRID) [PMID 28514442, 29378950, 33961781]; MTHFD1 (BioGRID) [PMID 29378950]; MTHFD1L (BioGRID) [PMID 29378950]; MYCBP2 (IntAct/BioGRID) [PMID 28514442, 33961781]; NCBP1 (BioGRID) [PMID 29378950]; NLGN3 (IntAct/BioGRID) [PMID 25464930]; NLRP3 (BioGRID) [PMID 28326454, 30833078, 36316968]; NOP14 (BioGRID) [PMID 29378950]; NOP58 (BioGRID) [PMID 27437069]; NUMA1 (BioGRID) [PMID 27437069]; PARP1 (BioGRID) [PMID 27437069]; PCNA (BioGRID) [PMID 29378950]; PDIA6 (BioGRID) [PMID 29378950]; PER1 (IntAct/BioGRID) [PMID 28514442, 33961781]; PFKFB3 (BioGRID) [PMID 31669268]; PIK3CA (BioGRID) [PMID 31669268].
TXNIP interacts with PLS3 (BioGRID) [PMID 29378950]; PPP2R1A (BioGRID) [PMID 29378950]; PPP6R3 (BioGRID) [PMID 29378950]; PRKAA1 (BioGRID) [PMID 23453806]; PRKAA2 (BioGRID) [PMID 33190588]; PRPF31 (BioGRID) [PMID 31669268]; PSMA1 (BioGRID) [PMID 29378950]; PSMA2 (BioGRID) [PMID 29378950]; PSMA5 (BioGRID) [PMID 29378950]; PSMC2 (BioGRID) [PMID 29378950]; PSMD4 (BioGRID) [PMID 29378950]; PTPN11 (BioGRID) [PMID 26527736, 26919541]; RAB5A (BioGRID) [PMID 23393387]; RACK1 (BioGRID) [PMID 29378950]; RAD18 (IntAct/BioGRID) [PMID 28514442, 33961781]; RBM10 (BioGRID) [PMID 31669268]; RBM6 (BioGRID) [PMID 29378950]; RBMX (BioGRID) [PMID 36316968]; RELA (BioGRID) [PMID 20826751]; RGMA (IntAct/BioGRID) [PMID 26496610]; RPN1 (BioGRID) [PMID 29378950]; RPS20 (BioGRID) [PMID 29378950]; RPS27A (BioGRID) [PMID 31669268]; RUVBL1 (BioGRID) [PMID 31669268]; RUVBL2 (BioGRID) [PMID 29378950, 31669268].
TXNIP interacts with S100A4 (BioGRID) [PMID 33961781]; S100B (BioGRID) [PMID 33961781]; SAP30BP (BioGRID) [PMID 27437069]; SART1 (BioGRID) [PMID 27437069]; SART3 (BioGRID) [PMID 29378950]; SCARA5 (BioGRID) [PMID 33961781]; SCEL (BioGRID/HPRD) [PMID 14632196]; SCML2 (BioGRID) [PMID 27437069]; SIVA1 (BioGRID) [PMID 31669268]; SLC25A13 (BioGRID) [PMID 29378950]; SLC25A6 (BioGRID) [PMID 29378950]; SLC2A1 (BioGRID) [PMID 23453806, 34478732]; SLC3A2 (BioGRID) [PMID 27437069]; SMARCA1 (BioGRID) [PMID 33961781]; SMC2 (BioGRID) [PMID 29378950]; SMURF2 (BIND/IntAct/BioGRID/HPRD) [PMID 15231748]; SRC (IntAct) [PMID 26919541]; STEEP1 (BioGRID) [PMID 27437069]; STIP1 (BioGRID) [PMID 27437069]; STK38 (BioGRID) [PMID 31669268]; TCAF1 (BioGRID) [PMID 29378950]; TOX4 (BioGRID) [PMID 27437069]; TP53 (BioGRID) [PMID 23880345, 29378950]; TPR (BioGRID) [PMID 27437069]; TRAF6 (BioGRID) [PMID 31578830].
TXNIP interacts with TRIM28 (BioGRID) [PMID 27437069]; TTBK1 (BioGRID) [PMID 31669268]; TUBA1A (BioGRID) [PMID 31669268]; TUBA1C (BioGRID) [PMID 31669268]; TUBB (BioGRID) [PMID 31669268]; TUBB3 (BioGRID) [PMID 31669268]; TUBB4B (BioGRID) [PMID 31669268]; TUBB6 (BioGRID) [PMID 31669268]; TXN (BIND/IntAct/BioGRID/HPRD) [PMID 10419473, 10814541, 15234975, 16269462, 16766796, 17603038 and 14 more]; TXN2 (IntAct/BioGRID) [PMID 28514442, 33961781]; TXNL1 (BioGRID) [PMID 27437069]; TXNRD1 (HPRD) [PMID 9207062]; UBA52 (BioGRID) [PMID 31669268]; UBB (BioGRID) [PMID 31669268]; UBC (BioGRID) [PMID 31669268]; UBE2O (BioGRID) [PMID 27437069]; UBR4 (BioGRID) [PMID 29378950]; UBR5 (BioGRID) [PMID 29378950]; USP9X (BioGRID) [PMID 29378950]; UXT (BioGRID) [PMID 31669268]; VAV2 (IntAct) [PMID 26919541]; VHL (BioGRID) [PMID 18062927]; WWP1 (IntAct/BioGRID) [PMID 28514442, 29378950, 29635000, 31340145, 33961781]; WWP2 (BioGRID) [PMID 29378950, 33961781]; XPO1 (BioGRID) [PMID 18062927].
TXNIP interacts with YEATS2 (BioGRID) [PMID 27437069]; ZBTB16 (BioGRID/HPRD) [PMID 12821938]; ZBTB32 (BioGRID/HPRD) [PMID 12821938]; ZBTB33 (BioGRID) [PMID 27437069]; ZC3H11A (BioGRID) [PMID 29378950]; ZC3HAV1 (BioGRID) [PMID 29378950].